neuroblast differentiation
Homo sapiens, Gene Ontology annotations

The process in which a relatively unspecialized cell acquires specialized features of a neuroblast. There are at least four stages through which the pluripotent cells of epiblast or blastula become neuroblasts.

Identifier: GO:0014016
Parent terms: is a cell differentiation; part of generation of neurons
Aspect: biological process
Evidence codes: IBA biological aspect of ancestor; IEA electronic annotation; ISS sequence or structural similarity

Genes annotated directly (3):
- TAFA1 (TAFA chemokine like family member 1): involved in, ISS; IBA; IEA
- SIX3 (SIX homeobox 3): involved in, ISS; IEA
- BCHE (butyrylcholinesterase): involved in, IEA
